Regulator (lncRNA or gene): SLC25A5-AS1 (SLC25A5 antisense RNA 1)
Species: Homo sapiens
Database: LncTarD

Positively regulated targets (1):
- PTEN (phosphatase and tensin homolog): Gastric cancer, ceRNA(miR-19a-3p), cell growth(-);apoptosis process(+); PMID 30793479
